PRDM14 (PR/SET domain 14)
Homo sapiens, ChEA3 tissue library, ovary

Content: genes co-expressed with the factor in samples of this tissue

Co-expressed genes (300):
CDH9, PRAMEF1, SIGLECL1, PKD1L3, NBPF22P, ROPN1B, TEX26, OPRPN, SEPTIN12, RGSL1, POTED, SPACA5, PPP1R17, CTC-490E21.13, KCNH7, GOLGA6L22, MDGA2, CFAP65, SMIM2, PLA2G1B, UGT3A1, AC005040.3, RP11-497J7.4, CCKAR, OR11H3P,
WDR93, DHRS7C, API5P1, GALP, OR7E35P, RP11-210K20.6, OR4D9, TCERG1L, IQUB, HTR5BP, AC005307.3, OR4A7P, OR7E26P, THAP12P4, NIPSNAP3B, MISFA, H3P38, SSR1P2, RPSAP68, RP11-758H6.1, CTD-2593A12.3, IGHV3-75, RP11-391J13.1, RP11-504E21.1, RP11-383G6.4,
MLECP1, MBL3P, OR4A43P, HMGB1P17, RP11-560B16.5, RP6-127F18.2, RP11-485B17.10, ADAM20P3, RP11-400G3.3, OR4D5, EI24P3, RP11-323K10.1, OR56A7P, RP11-487I5.4, ACTG1P23, MIPEPP1, MAPRE1P1, SAP18P3, NECAP1P2, BRD9P1, AP001425.14, PLAC8L1, AL590763.5, ARHGAP23P1, HNRNPKP1,
MTHFD2P7, ASS1P5, TCEAL5, RP11-216N21.1, OR3A3, MTATP6P4, RP11-737O24.3, RP11-1167A19.6, MAGEB10, RP11-25J3.2, CTD-2299E8.1, HMGB3P11, IGHV1OR16-2, RP11-420O16.2, CTD-2315A10.2, DDX11L8, RPS4XP14, RP11-430G17.1, CNPY1, MAGEE2, RP11-187E13.3, HNRNPLP1, RP11-777B9.1, RP11-440D17.2, RP11-608O8.2,
RP11-794C22.2, RP11-465I4.3, RP11-212D19.5, OR7A3P, RP11-629F19.1, AC241377.1, IGKV1D-42, RP11-346I3.2, UPP2, RP11-546B8.3, SLC10A2, TAS2R13, PEBP4, RP11-314N2.2, ST6GALNAC3, RP4-701O16.5, RCBTB2P1, FOXN1, RP11-1003J3.1, FAAP24, CHRM1, KCNS2, HNRNPA1P28, LY9, RP11-345E19.2,
ACTG1P4, RP3-486D24.1, HCRTR2, KRT18P55, RP11-123C21.2, RP11-318K12.1, CHRM5, ANKRD62, HMGB3P22, RP11-122L4.2, VN1R21P, TRAV10, XRCC6P2, CLEC1B, RPA4, AC007237.2, ADCY2, RP1-13D10.2, ARGFX, CERS3, GRM3, TTLL2, SLC44A3, ZNF705G, CRB1,
SIGLEC9, DBIL5P2, PGBD4P2, RPL12P6, NHLH1, CICP9, OR7E59P, SNX18P7, AC074141.3, PRAMEF18, RP11-624D20.1, SUCLA2P2, RUNDC3A, RP11-381O7.3, XCR1, NR6A1, KRT16P1, RP11-2I17.1, FAM149B1P1, NOX5, RGS14, RP11-277J24.1, RP11-306I1.1, ERC2, GSDMA,
LRRC36, GAPDHP24, RPL36AP48, RP11-257K9.8, TRPM3, RELCH, MTCO3P16, RP3-391O22.3, CCDC148, DPRX, RP11-15G8.1, INCA1, ST13P11, CSAG2, CSAG3, RLN3, CCDC77, SLC17A1, SRRM4, INSC, RPL3L, CACNA1I, FAM231B, AKIP1, RP3-406C18.2,
PRR20A, PRR20B, PRR20D, PRR20E, CCDC169, FNBP1P1, MUC22, MOXD2P, OR9K1P, DDO, DZIP1, RP11-65N13.6, MKRN3, INSL4, FABP7, DSG1, RP11-775J23.2, SRRM5, HNRNPA1P40, AC004980.10, SPATA4, RP11-631M21.7, RMDN2, RP11-153I24.5, EML6,
BRCC3P1, PROX1, GPR42, RP11-350G24.2, PRDM7, RP11-24B13.2, CATSPERB, LY6G6E, KRT18P54, RP11-147B8.4, MYL6P4, RP11-224O19.4, ASB4, TAC1, OSBPL6, KCNH1, OR3B1P, UGT1A11P, PRR20C, PADI4, RPL7P28, GCSAM, GXYLT1P4, RP11-192M23.1, RPL3P8,
GXYLT1P3, POLR2J2, ASB18, POTEA, ARHGAP15, KCNB2, GLRA4, KANK3, OR2A20P, TTLL13, RP11-454F8.2, SERPINA12, CPA1, AC079753.5, DACH2, SCRG1, AOX2P, OR2A9P, GDNF, RP11-106J23.1, RP11-296E7.1, LRRC14B, CH17-140K24.8, ACTL11P, BRSK1,
KLRK1, OR52N4, NLRP4, TMEM191C, TTLL4, SLC5A8, HCN1, ZNF578, ADRA2B, KRT18P14, CEACAM7, ZNF789, RP11-4K3__A.3, KLC4, CASP14, ZNF470, CH17-64J14.4, NPIPB5, GNG7, OR3A5P, NANOGP9, SLC13A1, CTD-2349B8.1, IFT80, RBM20
